microRNA set: Highly expressed in Smooth muscle cell brachiocephalic artery
Species: Mus musculus
Database: miEAA, Cellular miRNAome Highly expressed mature

microRNAs (11):
- mmu-let-7c-5p
- mmu-let-7f-5p
- mmu-miR-100-5p
- mmu-miR-125b-5p
- mmu-miR-143-3p
- mmu-miR-181a-5p
- mmu-miR-21a-5p
- mmu-miR-22-3p
- mmu-miR-26a-5p
- mmu-miR-27a-3p
- mmu-miR-92a-3p
